Organism: Mus musculus
Source: MSigDB 2026.2.Mm, Mammalian Phenotype Ontology

Members (23):
Nphs2, Pmm2, Alms1, Bcl2, Nek8, Tns1, Fgfr2, Pkd1, Cdh4, Vegfa, Pkhd1, Ift88, Cd151, Tfap2b, Nphs1, Pkd2, Kirrel1, Col4a1, Arhgap35, Wwtr1, Gadd45a, Invs, Dzip1l

Gene list: MP_DILATED_PROXIMAL_CONVOLUTED_TUBULE
stretched or widened aperture of the luminal space of one or more of the proximal convoluted kidney tubules
Exact source: MP:0009050
